Organism: Mus musculus
Source: Alliance of Genome Resources curated wild-type expression (part 3 of 4)
Aspect: anatomical structure
Further genes annotated only to more specific terms: 2035

Genes expressed here, continued:
- Lhx8: (TS21, RNA in situ) PMID:15618518
- Lhx9: (TS22, RNA in situ) PMID:14681479; (TS22, RNA in situ) PMID:17953485
- Lig1 (ligase I, DNA, ATP-dependent): (TS22, RNA in situ) PMID:14681479
- Lims2: (TS21, RNA in situ) PMID:15618518
- Lingo1: (TS17, RNA in situ) PMID:18848646
- Lipg: (TS22, RNA in situ) PMID:14681479
- Lix1: (TS22, RNA in situ) PMID:14681479
- Llgl1: (TS22, RNA in situ) PMID:14681479; (TS27, RNA in situ) PMID:15618518
- Lmo1: (TS22, RNA in situ) PMID:14681479; (TS27, RNA in situ) PMID:15618518
- Lmo2: (TS22, RNA in situ) PMID:14681479
- Lmo4: (TS21, RNA in situ) PMID:15618518
- Lmx1b: (TS27, RNA in situ) PMID:15618518
- Lpcat4 (lysophosphatidylcholine acyltransferase 4): (TS22, RNA in situ) PMID:14681479
- Lpl: (TS22, RNA in situ) PMID:14681479
- Lrfn1: (TS17, RNA in situ) PMID:18848646
- Lrfn3: (TS17, RNA in situ) PMID:18848646
- Lrfn4: (TS17, RNA in situ) PMID:18848646
- Lrfn5: (TS17, RNA in situ) PMID:18848646
- Lrig2: (TS17, RNA in situ) PMID:18848646
- Lrp5: (TS22, RNA in situ) PMID:17953485
- Lrp6: (TS22, RNA in situ) PMID:14681479
- Lrrc24: (TS17, RNA in situ) PMID:18848646
- Lrrc3: (TS22, RNA in situ) PMID:14681479
- Lrrc4b: (TS17, RNA in situ) PMID:18848646
- Lrrn1: (TS17, RNA in situ) PMID:18848646
- Lrrn2: (TS17, RNA in situ) PMID:18848646
- Lrrn3: (TS17, RNA in situ) PMID:18848646
- Lsamp: (TS22, RNA in situ) PMID:14681479
- Lss: (TS22, RNA in situ) PMID:12466854; (TS22, RNA in situ) PMID:14681479
- Lta4h: (TS22, RNA in situ) PMID:14681479
- Lynx1: (TS22, RNA in situ) PMID:14681479
- Lypla2: (TS22, RNA in situ) PMID:14681479
- Lztr1: (TS22, RNA in situ) PMID:14681479
- Macf1: (TS21, RNA in situ) PMID:15618518; (TS27, RNA in situ) PMID:15618518
- Maco1: (TS22, RNA in situ) PMID:15255972; (TS20, RNA in situ) PMID:15255972
- Macrod2: (TS22, RNA in situ) PMID:17586838; (TS20, RNA in situ) PMID:17586838
- Macroh2a1: (TS22, RNA in situ) PMID:14681479
- Mafb: (TS27, RNA in situ) PMID:15618518; (TS22, RNA in situ) PMID:14681479
- Mafg: (TS22, RNA in situ) PMID:14681479
- Mageh1: (TS22, RNA in situ) PMID:14681479
- Man1a2: (TS22, RNA in situ) PMID:14681479
- Man2b1 (mannosidase 2, alpha B1): (TS22, RNA in situ) PMID:14681479
- Mansc1 (MANSC domain containing 1): (TS22, RNA in situ) PMID:14681479
- Maoa: (TS22, RNA in situ) PMID:14681479
- Maob: (TS22, RNA in situ) PMID:14681479
- Map2k1: (TS22, RNA in situ) PMID:14681479
- Map2k2: (TS22, RNA in situ) PMID:14681479
- Map2k3: (TS22, RNA in situ) PMID:14681479
- Map2k4: (TS22, RNA in situ) PMID:14681479
- Map2k6: (TS22, RNA in situ) PMID:14681479
- Map3k12: (TS22, RNA in situ) PMID:14681479; (TS22, immunohistochemistry) PMID:15749080
- Map3k14: (TS22, RNA in situ) PMID:14681479
- Map3k2: (TS22, RNA in situ) PMID:14681479
- Map3k5: (TS22, RNA in situ) PMID:14681479
- Map4k3: (TS22, RNA in situ) PMID:14681479
- Mapk1: (TS22, RNA in situ) PMID:14681479
- Mapk3 (mitogen-activated protein kinase 3): (TS22, RNA in situ) PMID:14681479
- Mapk6: (TS22, RNA in situ) PMID:14681479
- Mapk8ip2: (TS22, RNA in situ) PMID:14681479
- Mapkbp1 (mitogen-activated protein kinase binding protein 1): (TS22, RNA in situ) PMID:14681479
- Marcksl1: (TS22, RNA in situ) PMID:14681479
- Mars1: (TS22, RNA in situ) PMID:14681479
- Mat1a: (TS22, RNA in situ) PMID:14681479
- Mau2: (TS22, RNA in situ) PMID:14681479
- Maz: (TS22, RNA in situ) PMID:14681479
- Mboat2: (TS22, RNA in situ) PMID:14681479
- Mboat7: (TS22, RNA in situ) PMID:14681479
- Mc1r: (TS19, RNA in situ) PMID:29316344
- Mccc1: (TS22, RNA in situ) PMID:14681479
- Mcm3ap: (TS22, RNA in situ) PMID:12466854
- Mcm5: (TS22, RNA in situ) PMID:14681479
- Mdh1: (TS22, RNA in situ) PMID:14681479
- Mdh2: (TS22, RNA in situ) PMID:14681479; (TS22, RNA in situ) PMID:17626619
- Me1: (TS22, RNA in situ) PMID:14681479
- Me2: (TS22, RNA in situ) PMID:14681479
- Me3: (TS22, RNA in situ) PMID:14681479
- Mecom (MDS1 and EVI1 complex locus): (TS22, RNA in situ) PMID:14681479
- Mecp2: (TS22, RNA in situ) PMID:14681479
- Med14: (TS22, RNA in situ) PMID:14681479
- Mef2a: (TS27, RNA in situ) PMID:15618518
- Mef2c: (TS22, RNA in situ) PMID:14681479; (TS27, RNA in situ) PMID:15618518
- Mef2d: (TS19, RNA in situ) PMID:8614558; (TS21, RNA in situ) PMID:8614558
- Megf9: (TS26, immunohistochemistry) PMID:16981854; (TS27, immunohistochemistry) PMID:16981854
- Meis1: (TS21, RNA in situ) PMID:15618518; (TS27, RNA in situ) PMID:15618518
- Meis2 (Meis homeobox 2): (TS21, RNA in situ) PMID:15618518; (TS22, RNA in situ) PMID:14681479; 2 more
- Meis3: (TS21, RNA in situ) PMID:15618518
- Memo1: (TS22, RNA in situ) PMID:14681479; (TS22, RNA in situ) PMID:12466854
- Men1: (TS20, RNA in situ) PMID:10341092
- Mesp1: (TS27, RNA in situ) PMID:15618518
- Mfng: (TS17, RNA in situ) PMID:9187150
- Mga (MAX gene associated): (TS20, knock-in reporter) PMID:29066359; (TS17, knock-in reporter) PMID:29066359; 1 more
- Mgat3 (mannoside acetylglucosaminyltransferase 3): (TS22, RNA in situ) PMID:14681479
- Mgat4a: (TS22, RNA in situ) PMID:14681479
- Mgat4b: (TS22, RNA in situ) PMID:14681479
- Mgll: (TS22, RNA in situ) PMID:14681479; (TS22, RNA in situ) PMID:21345367
- Mgst1: (TS22, RNA in situ) PMID:14681479
- Mgst3: (TS22, RNA in situ) PMID:14681479
- Miat: (TS16, RNA in situ) PMID:35320729
- Mid2: (TS22, RNA in situ) PMID:14681479
- Mif: (TS22, RNA in situ) PMID:14681479; (TS19, RNA in situ) PMID:10473131; 1 more
- Minpp1: (TS22, RNA in situ) PMID:14681479
- Mir182: (TS17, RNA in situ) PMID:16369549
- Mir183: (TS17, RNA in situ) PMID:16369549
- Mir96: (TS17, RNA in situ) PMID:16369549
- Mki67: (TS22, RNA in situ) PMID:14681479
- Mknk1: (TS22, RNA in situ) PMID:14681479
- Mmp15 (matrix metallopeptidase 15): (TS22, RNA in situ) PMID:14681479
- Mnt: (TS21, RNA in situ) PMID:15618518
- Morc3: (TS22, RNA in situ) PMID:12466854
- Mrps17: (TS27, RNA in situ) PMID:15618518; (TS21, RNA in situ) PMID:15618518
- Msi1: (TS16, immunohistochemistry) PMID:15076722
- Msmo1: (TS22, RNA in situ) PMID:14681479
- Msra: (TS22, RNA in situ) PMID:14681479
- Msto1: (TS22, RNA in situ) PMID:14681479
- Msx1: (TS27, RNA in situ) PMID:15618518
- Mta2: (TS21, RNA in situ) PMID:15618518; (TS27, RNA in situ) PMID:15618518
- Mtcl3: (TS22, RNA in situ) PMID:14681479
- Mtf2: (TS22, RNA in situ) PMID:14681479
- Mthfd2: (TS22, RNA in situ) PMID:14681479
- Mthfr: (TS22, RNA in situ) PMID:14681479
- Mthfs: (TS22, RNA in situ) PMID:14681479
- Mthfsl: (TS22, RNA in situ) PMID:14681479
- Mtmr1 (myotubularin related protein 1): (TS22, RNA in situ) PMID:14681479
- Mtmr3 (myotubularin related protein 3): (TS22, RNA in situ) PMID:14681479
- Mtmr6: (TS22, RNA in situ) PMID:14681479
- Mtmr7: (TS22, RNA in situ) PMID:14681479
- Mtpn: (TS22, RNA in situ) PMID:14681479
- Mtr: (TS22, RNA in situ) PMID:14681479
- Mupc: (TS22, RNA in situ) PMID:14681479
- Mvk: (TS22, RNA in situ) PMID:14681479
- Mxd1: (TS22, RNA in situ) PMID:14681479
- Mxd3: (TS21, RNA in situ) PMID:15618518
- Myc: (TS27, RNA in situ) PMID:15618518
- Mycl: (TS21, RNA in situ) PMID:15618518; (TS27, RNA in situ) PMID:15618518
- Mycn (Mycn proto-oncogene, bHLH transcription factor): (TS19, RNA in situ) PMID:11756639; (TS21, RNA in situ) PMID:1459449
- Mylip: (TS22, RNA in situ) PMID:14681479
- Myo9a: (TS24, RNA in situ) PMID:10409426
- Myt1: (TS20, RNA in situ) PMID:24214099; (TS21, RNA in situ) PMID:15618518; 1 more
- Myt1l: (TS21, RNA in situ) PMID:15618518; (TS21, RNA in situ) PMID:24214099; 1 more
- Nagk: (TS22, RNA in situ) PMID:14681479
- Nampt: (TS22, RNA in situ) PMID:14681479
- Nars1: (TS22, RNA in situ) PMID:14681479
- Ncam1: (TS19, RNA in situ) PMID:8330525
- Ncam2: (TS22, RNA in situ) PMID:12466854; (TS22, RNA in situ) PMID:14681479
- Ncoa6: (TS22, RNA in situ) PMID:14681479
- Ncor1: (TS22, RNA in situ) PMID:14681479
- Ndel1: (TS22, RNA in situ) PMID:14681479
- Ndn: (TS20, RNA in situ) PMID:14643685; (TS22, RNA in situ) PMID:14681479
- Ndrg2: (TS27, RNA in situ) PMID:15618518; (TS22, RNA in situ) PMID:14681479
- Ndrg3: (TS27, RNA in situ) PMID:15618518
- Ndrg4: (TS21, RNA in situ) PMID:15618518; (TS27, RNA in situ) PMID:15618518
- Ndst1: (TS22, RNA in situ) PMID:14681479
- Ndst4: (TS22, RNA in situ) PMID:14681479
- Ndufa1: (TS22, RNA in situ) PMID:14681479
- Ndufa10: (TS22, RNA in situ) PMID:14681479
- Ndufa12: (TS22, RNA in situ) PMID:14681479
- Ndufa5: (TS22, RNA in situ) PMID:14681479
- Ndufa6: (TS22, RNA in situ) PMID:14681479
- Ndufa7: (TS22, RNA in situ) PMID:14681479
- Ndufa8: (TS22, RNA in situ) PMID:14681479
- Ndufa9: (TS22, RNA in situ) PMID:14681479
- Ndufab1: (TS22, RNA in situ) PMID:14681479
- Ndufb10: (TS22, RNA in situ) PMID:14681479
- Ndufb6: (TS22, RNA in situ) PMID:14681479
- Ndufb8: (TS22, RNA in situ) PMID:14681479
- Ndufb9: (TS22, RNA in situ) PMID:14681479
- Ndufs1 (NADH:ubiquinone oxidoreductase core subunit S1): (TS22, RNA in situ) PMID:14681479
- Ndufs2: (TS22, RNA in situ) PMID:14681479
- Ndufs4: (TS22, RNA in situ) PMID:14681479
- Ndufs5: (TS22, RNA in situ) PMID:14681479
- Ndufv1: (TS22, RNA in situ) PMID:14681479
- Ndufv3: (TS22, RNA in situ) PMID:14681479; (TS22, RNA in situ) PMID:12466854
- Nefh: (TS27, RNA in situ) PMID:7720210; (TS28, RNA in situ) PMID:7720210
- Nefl: (TS27, RNA in situ) PMID:7720210; (TS28, RNA in situ) PMID:7720210
- Nefm: (TS17, immunohistochemistry) PMID:10357893; (TS17, immunohistochemistry) PMID:11369229; 18 more
- Negr1: (TS22, RNA in situ) PMID:14681479
- Nek6: (TS22, RNA in situ) PMID:14681479
- Neo1: (TS22, RNA in situ) PMID:14681479
- Neurod1: (TS18, immunohistochemistry) PMID:35320729; (TS21, RNA in situ) PMID:15618518; 5 more
- Neurod2: (TS27, RNA in situ) PMID:15618518
- Neurod4: (TS21, RNA in situ) PMID:15618518
- Neurod6: (TS22, RNA in situ) PMID:17953485; (TS22, RNA in situ) PMID:14681479; 1 more
- Neurog1: (TS17, RNA in situ) PMID:9539122
- Nf2: (TS22, RNA in situ) PMID:14681479
- Nfatc4: (TS21, RNA in situ) PMID:15618518
- Nfe2l1: (TS27, RNA in situ) PMID:15618518
- Nfe2l2: (TS22, RNA in situ) PMID:14681479
- Nfia: (TS27, RNA in situ) PMID:15618518; (TS22, RNA in situ) PMID:9056636; 1 more
- Nfib: (TS22, RNA in situ) PMID:9056636
- Nfic: (TS27, RNA in situ) PMID:15618518; (TS22, RNA in situ) PMID:9056636
- Nfix: (TS22, RNA in situ) PMID:14681479
- Nfkb1: (TS21, RNA in situ) PMID:15618518
- Nfkbie: (TS27, RNA in situ) PMID:15618518
- Nfrkb: (TS22, RNA in situ) PMID:14681479
- Nfyc: (TS21, RNA in situ) PMID:15618518
- Ngf: (TS19, immunohistochemistry) PMID:8907554; (TS17, immunohistochemistry) PMID:8907554
- Ngfr: (TS22, RNA in situ) PMID:14681479
- Nhlh1: (TS21, RNA in situ) PMID:15618518; (TS21, RNA in situ) PMID:1729708; 1 more
- Nhlh2: (TS21, RNA in situ) PMID:15618518
- Nkain4: (TS22, RNA in situ) PMID:14681479
- Nkx1-2: (TS21, RNA in situ) PMID:15618518; (TS27, RNA in situ) PMID:15618518
- Nkx2-1 (NK2 homeobox 1): (TS22, RNA in situ) PMID:14681479
- Nkx2-2: (TS27, RNA in situ) PMID:15618518
- Nkx2-4: (TS22, RNA in situ) PMID:14681479
- Nkx2-9: (TS21, RNA in situ) PMID:15618518
- Nkx3-1: (TS21, RNA in situ) PMID:15618518
- Nme1: (TS22, RNA in situ) PMID:14681479; (TS22, knock-in reporter) PMID:12848338
- Nme2: (TS22, RNA in situ) PMID:14681479
- Nme6: (TS22, RNA in situ) PMID:14681479
- Nme7 (NME/NM23 family member 7): (TS22, RNA in situ) PMID:14681479
- Nmnat2: (TS22, RNA in situ) PMID:14681479
- Notch3: (TS22, RNA in situ) PMID:14681479
- Npepps (aminopeptidase puromycin sensitive): (TS22, RNA in situ) PMID:14681479
- Npr2: (TS22, RNA in situ) PMID:14681479
- Npr3: (TS17, RNA in situ) PMID:15196958
- Nr0b1: (TS27, RNA in situ) PMID:15618518
- Nr0b2: (TS27, RNA in situ) PMID:15618518
- Nr1d1: (TS21, RNA in situ) PMID:15618518; (TS27, RNA in situ) PMID:15618518
- Nr1d2: (TS22, RNA in situ) PMID:14681479
- Nr1h2: (TS21, RNA in situ) PMID:15618518; (TS27, RNA in situ) PMID:15618518
- Nr1h3: (TS21, RNA in situ) PMID:15618518
- Nr1i2: (TS21, RNA in situ) PMID:15618518
- Nr2c1: (TS21, RNA in situ) PMID:15618518
- Nr2c2: (TS21, RNA in situ) PMID:15618518
- Nr2f1: (TS19, RNA in situ) PMID:7947324; (TS27, RNA in situ) PMID:15618518; 1 more
- Nr2f2: (TS21, RNA in situ) PMID:15618518; (TS22, RNA in situ) PMID:14681479; 1 more
- Nr2f6: (TS27, RNA in situ) PMID:15618518; (TS22, RNA in situ) PMID:14681479; 1 more
- Nr3c1: (TS21, RNA in situ) PMID:15618518; (TS27, RNA in situ) PMID:15618518
- Nr4a1: (TS27, RNA in situ) PMID:15618518
- Nr5a1: (TS27, RNA in situ) PMID:15618518; (TS21, RNA in situ) PMID:15618518
- Nr6a1: (TS21, RNA in situ) PMID:15618518
- Nrcam: (TS22, RNA in situ) PMID:14681479
- Nrg1: (TS16, RNA in situ) PMID:9342050
- Nrip1: (TS22, RNA in situ) PMID:14681479; (TS22, RNA in situ) PMID:12466854
- Nsd1: (TS27, RNA in situ) PMID:15618518
- Nsdhl: (TS23, RNA in situ) PMID:19631568; (TS22, RNA in situ) PMID:14681479
- Nsf: (TS22, RNA in situ) PMID:14681479
- Nt5c2: (TS22, RNA in situ) PMID:14681479
- Nt5c3: (TS22, RNA in situ) PMID:14681479
- Nt5m (5',3'-nucleotidase, mitochondrial): (TS22, RNA in situ) PMID:14681479
- Ntan1: (TS22, RNA in situ) PMID:14681479
- Ntm: (TS22, RNA in situ) PMID:14681479
- Ntn3 (netrin 3): (TS22, RNA in situ) PMID:10366627
- Ntrk1 (neurotrophic tyrosine kinase, receptor, type 1): (TS22, immunohistochemistry) PMID:31221560; (TS17, RNA in situ) PMID:30524266; 1 more
- Ntrk2: (TS17, RNA in situ) PMID:18848646
- Ntrk3 (neurotrophic tyrosine kinase, receptor, type 3): (TS22, RNA in situ) PMID:14681479; (TS17, RNA in situ) PMID:18848646
- Nudc: (TS22, RNA in situ) PMID:14681479
- Nudt2: (TS22, RNA in situ) PMID:14681479
- Nudt21: (TS22, RNA in situ) PMID:14681479
- Nudt9: (TS22, RNA in situ) PMID:14681479
- Nuf2: (TS22, RNA in situ) PMID:14681479
- Numbl: (TS20, RNA in situ) PMID:9169836
- Odc1: (TS22, RNA in situ) PMID:14681479
- Ogdh: (TS22, RNA in situ) PMID:14681479; (TS22, RNA in situ) PMID:17626619
- Ogt: (TS22, RNA in situ) PMID:14681479
- Olfm1: (TS16, RNA in situ) PMID:12385760
- Olig1: (TS21, RNA in situ) PMID:15618518
- Olig2 (oligodendrocyte transcription factor 2): (TS27, RNA in situ) PMID:15618518
- Onecut1: (TS21, RNA in situ) PMID:15618518
- Onecut3: (TS22, RNA in situ) PMID:14681479
- Optn: (TS22, RNA in situ) PMID:14681479; (TS22, RNA in situ) PMID:17953485
- Os9: (TS22, RNA in situ) PMID:14681479
- Osr1: (TS27, RNA in situ) PMID:15618518
- Osr2: (TS27, RNA in situ) PMID:15618518
- Otp: (TS22, RNA in situ) PMID:14681479
- Otub1: (TS27, RNA in situ) PMID:15618518; (TS21, RNA in situ) PMID:15618518
- P3h4: (TS22, RNA in situ) PMID:14681479
- P4ha3: (TS22, RNA in situ) PMID:14681479
- Pafah1b1: (TS22, RNA in situ) PMID:14681479
- Pafah1b2: (TS22, RNA in situ) PMID:14681479
- Pafah1b3: (TS22, RNA in situ) PMID:14681479
- Pak1: (TS22, RNA in situ) PMID:14681479
- Palm: (TS23, RNA in situ) PMID:21267068
- Pank1: (TS22, RNA in situ) PMID:14681479
- Pank3: (TS22, RNA in situ) PMID:14681479
- Pank4: (TS22, RNA in situ) PMID:14681479
- Panx1: (TS17, RNA in situ) PMID:26453396; (TS19, RNA in situ) PMID:26453396
- Papola: (TS22, RNA in situ) PMID:14681479
- Pappa2: (TS22, RNA in situ) PMID:14681479
- Papss1 (3'-phosphoadenosine 5'-phosphosulfate synthase 1): (TS22, RNA in situ) PMID:14681479
- Parva: (TS22, RNA in situ) PMID:14681479
- Parvb: (TS22, RNA in situ) PMID:14681479
- Patz1: (TS22, RNA in situ) PMID:14681479; (TS21, RNA in situ) PMID:15618518
- Pax3: (TS19, RNA in situ); (TS19, knock-in reporter) PMID:15132998
- Pax4: (TS21, RNA in situ) PMID:15618518
- Pax6: (TS27, RNA in situ) PMID:15618518; (TS21, RNA in situ) PMID:15618518; 2 more
- Paxbp1: (TS22, RNA in situ) PMID:12466854; (TS22, RNA in situ) PMID:14681479
- Pbx1: (TS27, RNA in situ) PMID:15618518; (TS21, RNA in situ) PMID:15618518
- Pbx3 (pre B cell leukemia homeobox 3): (TS21, RNA in situ) PMID:16434237; (TS21, RNA in situ) PMID:15618518
- Pcbp3 (poly(rC) binding protein 3): (TS22, RNA in situ) PMID:12466854; (TS22, RNA in situ) PMID:14681479
- Pcca: (TS22, RNA in situ) PMID:14681479
- Pcdh17: (TS22, RNA in situ) PMID:14681479
- Pcdh9: (TS22, RNA in situ) PMID:14681479
- Pcdha: (TS22, RNA in situ) PMID:14681479
- Pcdhg: (TS22, RNA in situ) PMID:14681479
- Pck2: (TS22, RNA in situ) PMID:14681479
- Pcp4: (TS17, RNA in situ) PMID:12609609; (TS22, RNA in situ) PMID:12609609; 3 more
- Pcsk1: (TS22, RNA in situ) PMID:14681479
- Pcsk1n: (TS22, RNA in situ) PMID:14681479
- Pcx: (TS22, RNA in situ) PMID:14681479
- Pcyox1: (TS22, RNA in situ) PMID:14681479
- Pcyt1b: (TS22, RNA in situ) PMID:14681479
- Pcyt2: (TS22, RNA in situ) PMID:14681479
- Pdcd2: (TS23, RNA in situ) PMID:21267068
- Pde10a: (TS22, RNA in situ) PMID:14681479
- Pde11a: (TS28, immunohistochemistry) PMID:33127481; (TS22, RNA in situ) PMID:14681479
- Pde1b: (TS22, RNA in situ) PMID:14681479; (TS22, RNA in situ) PMID:17953485
- Pde1c: (TS22, RNA in situ) PMID:14681479; (TS22, RNA in situ) PMID:17953485
- Pde2a: (TS22, RNA in situ) PMID:14681479
- Pde3b: (TS22, RNA in situ) PMID:14681479
- Pde4a: (TS22, RNA in situ) PMID:14681479
- Pde4b: (TS22, RNA in situ) PMID:14681479
- Pde4d: (TS22, RNA in situ) PMID:14681479
- Pde4dip: (TS22, RNA in situ) PMID:14681479
- Pde6d (phosphodiesterase 6D, cGMP-specific, rod, delta): (TS22, RNA in situ) PMID:14681479
- Pde7a: (TS22, RNA in situ) PMID:14681479
- Pde9a: (TS22, RNA in situ) PMID:12466854; (TS22, RNA in situ) PMID:14681479
- Pdgfra: (TS22, RNA in situ) PMID:14681479
- Pdha1: (TS22, RNA in situ) PMID:14681479
- Pdha2: (TS22, RNA in situ) PMID:14681479
- Pdhb: (TS22, RNA in situ) PMID:14681479
- Pdhx: (TS22, RNA in situ) PMID:14681479
- Pdk3: (TS22, RNA in situ) PMID:14681479
- Pdlim4: (TS21, RNA in situ) PMID:15618518
- Pdpk1 (3-phosphoinositide dependent protein kinase 1): (TS27, RNA in situ) PMID:12711546; (TS21, RNA in situ) PMID:12711546
- Pds5b: (TS22, RNA in situ) PMID:14681479
- Pdxp: (TS22, RNA in situ) PMID:14681479
- Peg3: (TS27, RNA in situ) PMID:15618518
- Penk (preproenkephalin): (TS22, RNA in situ) PMID:14681479
- Per1: (TS21, RNA in situ) PMID:15618518
- Per2: (TS22, RNA in situ) PMID:14681479
- Pex14: (TS22, RNA in situ) PMID:14681479
- Pfkfb2: (TS22, RNA in situ) PMID:14681479
- Pfkfb3: (TS22, RNA in situ) PMID:14681479
- Pfkfb4: (TS22, RNA in situ) PMID:14681479
- Pfkl: (TS22, RNA in situ) PMID:17626619; (TS22, RNA in situ) PMID:14681479
- Pfkm: (TS22, RNA in situ) PMID:17626619; (TS22, RNA in situ) PMID:14681479
- Pfkp: (TS22, RNA in situ) PMID:17626619; (TS22, RNA in situ) PMID:14681479
- Pgam1: (TS22, RNA in situ) PMID:14681479; (TS22, RNA in situ) PMID:17626619
- Pgam2 (phosphoglycerate mutase 2): (TS22, RNA in situ) PMID:14681479; (TS22, RNA in situ) PMID:17626619
- Pgk1: (TS22, RNA in situ) PMID:14681479; (TS22, RNA in situ) PMID:17626619
- Pglyrp3: (TS22, RNA in situ) PMID:14681479
- Pgm2l1: (TS22, RNA in situ) PMID:14681479
- Pgrmc1 (progesterone receptor membrane component 1): (TS22, RNA in situ) PMID:14681479
- Pgs1: (TS22, RNA in situ) PMID:14681479
- Phb2: (TS22, RNA in situ) PMID:14681479
- Phc1: (TS22, RNA in situ) PMID:14681479; (TS21, RNA in situ) PMID:15618518
- Phf21a: (TS21, RNA in situ) PMID:15618518; (TS27, RNA in situ) PMID:15618518
- Phf21b: (TS21, RNA in situ) PMID:15618518; (TS27, RNA in situ) PMID:15618518
- Phip: (TS21, RNA in situ) PMID:15618518
- Phox2a: (TS21, RNA in situ) PMID:15618518; (TS27, RNA in situ) PMID:15618518
- Phox2b (paired-like homeobox 2b): (TS27, RNA in situ) PMID:15618518; (TS22, RNA in situ) PMID:14681479
- Phpt1: (TS22, RNA in situ) PMID:14681479
- Phtf1: (TS21, RNA in situ) PMID:15618518
- Phyh: (TS22, RNA in situ) PMID:14681479
- Pi4k2a: (TS22, RNA in situ) PMID:14681479
- Pi4ka: (TS22, RNA in situ) PMID:14681479
- Pigk (phosphatidylinositol glycan anchor biosynthesis, class K): (TS22, RNA in situ) PMID:14681479
- Pigq: (TS22, RNA in situ) PMID:14681479
- Pik3c2b: (TS22, RNA in situ) PMID:14681479
- Pik3ca: (TS22, RNA in situ) PMID:14681479
- Pik3cd: (TS22, RNA in situ) PMID:14681479
- Pink1: (TS22, RNA in situ) PMID:14681479
- Pip4k2a (phosphatidylinositol-5-phosphate 4-kinase, type II, alpha): (TS22, RNA in situ) PMID:14681479
- Pip5k1a: (TS22, RNA in situ) PMID:14681479
- Pip5k1c: (TS22, RNA in situ) PMID:14681479
- Pip5kl1 (phosphatidylinositol-4-phosphate 5-kinase-like 1): (TS22, RNA in situ) PMID:14681479
- Pisd: (TS22, RNA in situ) PMID:14681479
- Pja1: (TS21, RNA in situ) PMID:15618518
- Pkd1: (TS20, RNA in situ) PMID:10213389
- Pkia: (TS22, RNA in situ) PMID:14681479
- Pklr: (TS22, RNA in situ) PMID:14681479; (TS22, RNA in situ) PMID:17626619
- Pkm (pyruvate kinase, muscle): (TS22, RNA in situ) PMID:17626619; (TS22, RNA in situ) PMID:14681479
- Pknox1: (TS22, RNA in situ) PMID:12466854
- Pla2g12a: (TS22, RNA in situ) PMID:14681479
- Pla2g15: (TS22, RNA in situ) PMID:14681479
- Pla2g2f: (TS22, RNA in situ) PMID:14681479
- Pla2g4e: (TS22, RNA in situ) PMID:14681479
- Pla2g5: (TS22, RNA in situ) PMID:14681479
- Pla2g7: (TS22, RNA in situ) PMID:14681479
- Plcb1: (TS22, RNA in situ) PMID:14681479
- Plcb3: (TS22, RNA in situ) PMID:14681479
- Plcb4: (TS22, RNA in situ) PMID:14681479
- Plcd3: (TS22, RNA in situ) PMID:14681479
- Plcd4: (TS22, RNA in situ) PMID:14681479
- Plcg1: (TS22, RNA in situ) PMID:14681479
- Plcl2: (TS22, RNA in situ) PMID:14681479
- Plcxd2: (TS22, RNA in situ) PMID:14681479
- Pld1: (TS22, RNA in situ) PMID:14681479
- Pld2: (TS22, RNA in situ) PMID:14681479
- Pld3: (TS22, RNA in situ) PMID:14681479
- Plk2: (TS22, RNA in situ) PMID:14681479
- Plp1: (TS22, RNA in situ) PMID:14681479
- Plpp1: (TS22, RNA in situ) PMID:14681479
- Plxdc2: (TS19, knock-in reporter) PMID:17280871
- Plxna1 (plexin A1): (TS21, RNA in situ) PMID:15618518; (TS27, RNA in situ) PMID:15618518
- Plxna3: (TS22, RNA in situ) PMID:14681479
- Plxnb1: (TS22, RNA in situ) PMID:14681479
- Plxnc1 (plexin C1): (TS21, RNA in situ) PMID:15618518; (TS22, RNA in situ) PMID:17953485; 1 more
- Plxnd1: (TS26, RNA in situ) PMID:12412018
- Pmel: (TS22, RNA in situ) PMID:14681479
- Pmm1: (TS22, RNA in situ) PMID:14681479
- Pnck: (TS22, RNA in situ) PMID:17953485; (TS22, RNA in situ) PMID:14681479
- Pnp: (TS22, RNA in situ) PMID:14681479
- Pnpo (pyridoxine 5'-phosphate oxidase): (TS22, RNA in situ) PMID:14681479
- Podxl: (TS22, RNA in situ) PMID:14681479
- Podxl2: (TS22, RNA in situ) PMID:15953540
- Pofut2: (TS22, RNA in situ) PMID:14681479; (TS22, RNA in situ) PMID:12466854
- Pole3: (TS27, RNA in situ) PMID:15618518; (TS21, RNA in situ) PMID:15618518
- Pole4: (TS22, RNA in situ) PMID:14681479
- Polr1d: (TS22, RNA in situ) PMID:14681479
- Polr1e: (TS22, RNA in situ) PMID:14681479
- Polr2j: (TS22, RNA in situ) PMID:14681479
- Polr2l: (TS22, RNA in situ) PMID:14681479
- Polr3h: (TS22, RNA in situ) PMID:14681479
- Polr3k: (TS21, RNA in situ) PMID:15618518
- Pomgnt1 (protein O-linked mannose beta 1,2-N-acetylglucosaminyltransferase): (TS22, RNA in situ) PMID:14681479
- Por: (TS22, RNA in situ) PMID:14681479
- Pou3f1: (TS22, RNA in situ) PMID:14681479
- Pou3f2: (TS27, RNA in situ) PMID:15618518; (TS21, RNA in situ) PMID:15618518
- Pou3f3: (TS27, RNA in situ) PMID:15618518
- Pou4f3: (TS21, RNA in situ) PMID:15618518
- Pou5f2: (TS27, RNA in situ) PMID:15618518; (TS21, RNA in situ) PMID:15618518
- Pou6f1: (TS21, RNA in situ) PMID:15618518
- Pphln1 (periphilin 1): (TS28, knock-in reporter) PMID:19621438
- Ppox: (TS22, RNA in situ) PMID:14681479
- Ppp1r14b: (TS27, RNA in situ) PMID:15618518; (TS21, RNA in situ) PMID:15618518
- Ppp2ca (protein phosphatase 2 (formerly 2A), catalytic subunit, alpha isoform): (TS22, RNA in situ) PMID:14681479
- Ppp2r1a: (TS22, RNA in situ) PMID:14681479
- Ppt1: (TS22, RNA in situ) PMID:14681479
- Prc1: (TS22, RNA in situ) PMID:14681479
- Prdm12: (TS22, RNA in situ) PMID:14681479; (TS17, RNA in situ) PMID:19050759
- Prdx1 (peroxiredoxin 1): (TS22, RNA in situ) PMID:14681479
- Prdx2: (TS22, RNA in situ) PMID:14681479
- Prdx3: (TS22, RNA in situ) PMID:14681479
- Prdx5: (TS27, RNA in situ) PMID:15618518
- Preb: (TS27, RNA in situ) PMID:15618518; (TS21, RNA in situ) PMID:15618518
- Prickle3: (TS27, RNA in situ) PMID:15618518
- Prkaca: (TS22, RNA in situ) PMID:14681479
- Prkacb: (TS22, RNA in situ) PMID:14681479
- Prkag2: (TS22, RNA in situ) PMID:14681479
- Prkar1b: (TS22, RNA in situ) PMID:14681479
- Prkca: (TS22, RNA in situ) PMID:14681479
- Prkcz: (TS22, RNA in situ) PMID:14681479
- Prkn: (TS22, RNA in situ) PMID:17953485; (TS22, RNA in situ) PMID:14681479

Structure: cranial ganglion
Identifier: EMAPA:16659
Parent terms: is a central nervous system ganglion
Child terms with annotated genes: facio-acoustic ganglion complex (31); glossopharyngeal ganglion (1586); glossopharyngeal-vagus ganglion complex (3); trigeminal ganglion (2415); vagus ganglion (1191); acoustic ganglion (153); facial ganglion (1350); vestibulo-cochlear ganglion complex (14); vestibulo-cochlear ganglion (1240)
